Organism: Homo sapiens
Source: Harmonizome dataset GeneRIF Biological Term Annotations
Set type: biological term
Association: gene-biological term associations from literature-supported statements describing functions of genes
Measurement: association by literature curation

Genes (167):
ACTR5 AGO2 AGO3 AICDA AKT1 APC APLF APOBEC3F APOBEC3G APP ATAD5 ATM ATR ATRX ATXN8 B2M BCCIP BCL2 BLM BRCA1 BRCA2 BRIP1 BTG2 CALR CASP3
CCL21 CCNA1 CDC45 CDH1 CDK2 CECR2 CHEK1 CHEK2 CLDN14 CRKL CRYBB2 CSTB CXCR4 CYB5B CYP2E1 CYP3A4 CYREN DCLRE1C DHX9 DMC1 DNA2 EGFR ERCC1 ERCC2 ERCC4
ERCC6 EXO1 F10 F9 FANCD2 FEN1 FLNA FOXO1 FUBP1 FUSE GLS GSTT1 H2AX HLA-DRB1 HMGA2 HNRNPA1 HOXA@ HRAS IL1B IL6R INO80 ITGA2B KAT2A KCNK2 KIT
KRAS LIG3 MAPK1 MAPK3 MECP2 MINK1 MIR146A MIR155 MIR17 MIRLET7A3 MND1 MRE11 MTA1 MTERF1 MUCL3 NBN NEIL1 NEIL3 NFKB1 NHEJ1 NOS2 NPPA NTHL1 OGG1 PAK1
PALB2 PARP1 PARP3 PCBP2 PCNA PIK3CG PNKP POLB POLD1 POLD3 POLD4 POLL POLR2A PPM1D PRKDC PSMC3IP PSME4 RAB11FIP5 RAD18 RAD50 RAD51 RAD52 RAD54L RBBP8 RECQL
RECQL4 RECQL5 RIGI RNF168 RNF169 RPA1 SERPINA1 SERPINC1 SSB STK11 TARDBP TCAP TCL1A TDG TDP1 TERF2 TERT TFAM TLK1 TNF TNNC1 TNNI3 TOP1 TOP2A TP53
TP53BP1 TSC1 TSC2 TSN TSNAX TTN TTR TWNK UIMC1 WRN XPC XRCC1 XRCC2 XRCC3 XRCC4 XRCC5 ZBTB32

Set: strand
